# increased cytosolic monomeric ribosome level

Organism: Schizosaccharomyces pombe
Source: PomBase single-locus phenotype annotations

A physical cellular phenotype observed in the vegetative growth phase of the life cycle in which cells contain more monomeric ribosomes (80S monosomes) in the cytosol than normal.

Genes whose perturbation gives this phenotype (4):
- sty1 (mitogen-activated protein kinase Sty1): sty1delta (deletion, Other) PMID:18065650
- tif1 (translation initiation factor eIF4A Tif1): tif1+ (wild_type, Knockdown, Particle size and count assay) PMID:10462529
- atf1 (Atf-CREB family transcription factor Atf1): atf1delta (deletion, Other) PMID:18065650
- aal1 (ncRNA): aal1delta (deletion, Other) PMID:39358553

Identifier: FYPO:0006036
Synonyms: cytosolic monomeric ribosomes present at increased level; increased cytosolic 80S monosome level; increased cytosolic monomeric 80S ribosome level; increased cytosolic monomeric ribosome level during vegetative growth; increased level of cytosolic monomeric ribosomes
Parent terms: is a altered level of macromolecular complex during vegetative growth
